Gene list: Human papillomavirus type 27b E2 protein (gene: E2)
Species: Homo sapiens
Database: Enrichr library Virus-Host PPI P-HIPSTer 2020
Set type: human proteins that interact, or are predicted to interact, with a virus or viral protein
Resource: http://phipster.org/

Genes (105):
- ACYP2 (acylphosphatase 2)
- APP (amyloid beta precursor protein)
- ARHGEF4 (Rho guanine nucleotide exchange factor 4)
- ATM (ATM serine/threonine kinase)
- B2M (beta-2-microglobulin)
- BAG3 (BAG cochaperone 3)
- BRCA1 (BRCA1 DNA repair associated)
- BRD4 (bromodomain containing 4)
- BRDT (bromodomain testis associated)
- CD8A (CD8 subunit alpha)
- CDK2 (cyclin dependent kinase 2)
- CELF1 (CUGBP Elav-like family member 1)
- CELF5 (CUGBP Elav-like family member 5)
- CELF6 (CUGBP Elav-like family member 6)
- CPEB2 (cytoplasmic polyadenylation element binding protein 2)
- CSNK2A1 (casein kinase 2 alpha 1)
- CTNNB1 (catenin beta 1)
- DAAM1 (dishevelled associated activator of morphogenesis 1)
- DIAPH1 (diaphanous related formin 1)
- DOT1L (DOT1 like histone lysine methyltransferase)
- EGFR (epidermal growth factor receptor)
- EIF4B (eukaryotic translation initiation factor 4B)
- ELAVL1 (ELAV like RNA binding protein 1)
- ENAH (ENAH actin regulator)
- EP300 (EP300 lysine acetyltransferase)
- EWSR1 (EWS RNA binding protein 1)
- EZR (ezrin)
- FASLG (Fas ligand)
- FN1 (fibronectin 1)
- GRB2 (growth factor receptor bound protein 2)
- GRSF1 (G-rich RNA sequence binding factor 1)
- GSK3B (glycogen synthase kinase 3 beta)
- HNRNPA0 (heterogeneous nuclear ribonucleoprotein A0)
- HNRNPA2B1 (heterogeneous nuclear ribonucleoprotein A2/B1)
- HNRNPA3 (heterogeneous nuclear ribonucleoprotein A3)
- HNRNPH2 (heterogeneous nuclear ribonucleoprotein H2)
- HNRNPR (heterogeneous nuclear ribonucleoprotein R)
- HSP90AA1 (heat shock protein 90 alpha family class A member 1)
- HSPA5 (heat shock protein family A (Hsp70) member 5)
- ITGA4 (integrin subunit alpha 4)
- LILRB1 (leukocyte immunoglobulin like receptor B1)
- LRRK2 (leucine rich repeat kinase 2)
- MATR3 (matrin 3)
- MSN (moesin)
- NCBP1 (nuclear cap binding protein subunit 1)
- NPM1 (nucleophosmin 1)
- NUCLEOLIN (nucleolin multifunctional protein)
- PABPC1 (poly(A) binding protein cytoplasmic 1)
- PABPC4L (poly(A) binding protein cytoplasmic 4 like)
- PABPC5 (poly(A) binding protein cytoplasmic 5)
- PFAS (phosphoribosylformylglycinamidine synthase)
- PTBP1 (polypyrimidine tract binding protein 1)
- PTBP2 (polypyrimidine tract binding protein 2)
- RAD23B (RAD23 nucleotide excision repair protein B)
- RBM20 (RNA binding motif protein 20)
- RBM25 (RNA binding motif protein 25)
- RBM27 (RNA binding motif protein 27)
- RBM38 (RNA binding motif protein 38)
- RBM4 (RNA binding motif protein 4)
- RBM45 (RNA binding motif protein 45)
- RBM8A (RNA binding motif protein 8A)
- RBMS3 (RNA binding motif single stranded interacting protein 3)
- RBMY1A1 (RNA binding motif protein Y-linked family 1 member A1)
- RBMY1E (RNA binding motif protein Y-linked family 1 member E)
- RNPS1 (RNA binding protein with serine rich domain 1)
- RPL24 (ribosomal protein L24)
- RPS20 (ribosomal protein S20)
- SART3 (spliceosome associated factor 3, U4/U6 recycling protein)
- SBDS (SBDS ribosome maturation factor)
- SF3B6 (splicing factor 3b subunit 6)
- SFN (stratifin)
- SFPQ (splicing factor proline and glutamine rich)
- SRC (SRC proto-oncogene, non-receptor tyrosine kinase)
- SREK1 (splicing regulatory glutamic acid and lysine rich protein 1)
- SRPK2 (SRSF protein kinase 2)
- SRSF1 (serine and arginine rich splicing factor 1)
- SRSF2 (serine and arginine rich splicing factor 2)
- STAT1 (signal transducer and activator of transcription 1)
- STAT3 (signal transducer and activator of transcription 3)
- SUMO2 (small ubiquitin like modifier 2)
- SUPT5H (SPT5 homolog, DSIF elongation factor subunit)
- SYNCRIP (synaptotagmin binding cytoplasmic RNA interacting protein)
- SYVN1 (synoviolin 1)
- TARS1 (threonyl-tRNA synthetase 1)
- TDRKH (tudor and KH domain containing)
- TH (tyrosine hydroxylase)
- TIAL1 (TIA1 cytotoxic granule associated RNA binding protein like 1)
- TP53 (tumor protein p53)
- TRAF6 (TNF receptor associated factor 6)
- TRIB3 (tribbles pseudokinase 3)
- TRIM28 (tripartite motif containing 28)
- TRNAU1AP (tRNA selenocysteine 1 associated protein 1)
- TTN (titin)
- U2AF2 (U2 small nuclear RNA auxiliary factor 2)
- UBD (ubiquitin like modifier D)
- USP5 (ubiquitin specific peptidase 5)
- VARS1 (valyl-tRNA synthetase 1)
- VCAM1 (vascular cell adhesion molecule 1)
- VCP (valosin containing protein)
- YWHAB (tyrosine 3-monooxygenase/tryptophan 5-monooxygenase activation protein beta)
- YWHAE (tyrosine 3-monooxygenase/tryptophan 5-monooxygenase activation protein epsilon)
- YWHAG (tyrosine 3-monooxygenase/tryptophan 5-monooxygenase activation protein gamma)
- YWHAH (tyrosine 3-monooxygenase/tryptophan 5-monooxygenase activation protein eta)
- YWHAQ (tyrosine 3-monooxygenase/tryptophan 5-monooxygenase activation protein theta)
- YWHAZ (tyrosine 3-monooxygenase/tryptophan 5-monooxygenase activation protein zeta)
